L-687414
Homo sapiens, Probes & Drugs

Targets (7):
- GRIN2A (glutamate ionotropic receptor NMDA type subunit 2A): biochemical pActivity 5.71
- GRIN3A (glutamate ionotropic receptor NMDA type subunit 3A): biochemical pActivity 5.71
- GRIN2B (glutamate ionotropic receptor NMDA type subunit 2B): biochemical pActivity 5.71
- GRIN2C (glutamate ionotropic receptor NMDA type subunit 2C): biochemical pActivity 5.71
- GRIN2D (glutamate ionotropic receptor NMDA type subunit 2D): biochemical pActivity 5.71
- GRIN3B (glutamate ionotropic receptor NMDA type subunit 3B): biochemical pActivity 5.71
- GRIN1 (glutamate ionotropic receptor NMDA type subunit 1): biochemical pActivity 5.73
